microRNA set: TTC9C
Species: Homo sapiens
Database: miEAA, miRTarBase mature

microRNAs (67):
- hsa-let-7b-5p
- hsa-miR-1206
- hsa-miR-1228-3p
- hsa-miR-1247-3p
- hsa-miR-1273h-5p
- hsa-miR-1306-5p
- hsa-miR-149-3p
- hsa-miR-1827
- hsa-miR-183-5p
- hsa-miR-1910-3p
- hsa-miR-1976
- hsa-miR-19b-3p
- hsa-miR-24-3p
- hsa-miR-2467-3p
- hsa-miR-30b-3p
- hsa-miR-30c-1-3p
- hsa-miR-30c-2-3p
- hsa-miR-3122
- hsa-miR-3192-5p
- hsa-miR-342-3p
- hsa-miR-3612
- hsa-miR-3677-5p
- hsa-miR-3689a-3p
- hsa-miR-3689b-3p
- hsa-miR-3689c
- hsa-miR-377-5p
- hsa-miR-383-3p
- hsa-miR-3913-5p
- hsa-miR-4257
- hsa-miR-4284
- hsa-miR-4300
- hsa-miR-4426
- hsa-miR-4481
- hsa-miR-450a-1-3p
- hsa-miR-455-3p
- hsa-miR-4647
- hsa-miR-4662b
- hsa-miR-4722-3p
- hsa-miR-4728-5p
- hsa-miR-4745-5p
- hsa-miR-490-3p
- hsa-miR-5591-5p
- hsa-miR-593-5p
- hsa-miR-6086
- hsa-miR-6090
- hsa-miR-6499-3p
- hsa-miR-650
- hsa-miR-6511a-5p
- hsa-miR-6513-5p
- hsa-miR-6516-5p
- hsa-miR-6726-5p
- hsa-miR-6727-3p
- hsa-miR-6747-3p
- hsa-miR-6778-3p
- hsa-miR-6779-5p
- hsa-miR-6780a-5p
- hsa-miR-6785-5p
- hsa-miR-6788-5p
- hsa-miR-6799-5p
- hsa-miR-6807-5p
- hsa-miR-6827-5p
- hsa-miR-6883-5p
- hsa-miR-7106-5p
- hsa-miR-7851-3p
- hsa-miR-7977
- hsa-miR-887-5p
- hsa-miR-920
